# HP_ENTOPTIC_PHENOMENON

Organism: Homo sapiens
Source: MSigDB 2026.2.Hs, Human Phenotype Ontology

Entoptic phenomenon. Visual sensations caused by changes within the eye itself, rather than by the normal light stimulation process. Entoptic phenomena are classified in the syndrome as floaters, blue field entoptic phenomenon, photopsia and self-light of the eye. [PMID:36788360]

Members (13):
ARL3, ARSK, CTNNB1, FZD4, GON4L, HLA-A, LRP5, NDP, P3H2, PAK2, TSPAN12, TTR, ZNF408

Exact source: HP:6001103
